regulation of fibroblast proliferation (GO:0048145)
Homo sapiens, miEAA, GO Annotations indirect mature

microRNAs (47):
hsa-miR-101-3p, hsa-miR-1226-3p, hsa-miR-122b-5p, hsa-miR-124-3p, hsa-miR-142-3p, hsa-miR-150-3p, hsa-miR-155-5p, hsa-miR-181a-5p, hsa-miR-183-3p, hsa-miR-200a-3p, hsa-miR-200a-5p, hsa-miR-2113, hsa-miR-214-3p, hsa-miR-221-3p, hsa-miR-30a-5p, hsa-miR-3144-3p, hsa-miR-3162-3p, hsa-miR-320a-3p, hsa-miR-331-3p, hsa-miR-34a-3p, hsa-miR-34a-5p, hsa-miR-34b-5p, hsa-miR-34c-3p, hsa-miR-3688-5p, hsa-miR-370-3p,
hsa-miR-375-3p, hsa-miR-3973, hsa-miR-4255, hsa-miR-4474-3p, hsa-miR-4765, hsa-miR-5010-3p, hsa-miR-506-5p, hsa-miR-512-5p, hsa-miR-520g-3p, hsa-miR-520h, hsa-miR-532-3p, hsa-miR-548l, hsa-miR-5586-3p, hsa-miR-607, hsa-miR-624-3p, hsa-miR-7108-5p, hsa-miR-744-5p, hsa-miR-7849-3p, hsa-miR-8062, hsa-miR-875-5p, hsa-miR-885-5p, hsa-miR-891a-3p
